Meconium aspiration syndrome
Homo sapiens, Enrichr library Rare Diseases GeneRIF ARCHS4 Predictions

Set type: genes associated with a disease
Resource: https://www.ncbi.nlm.nih.gov/gene/about-generif

Genes (200):
ACE2, ACP2, ACP5, ACSL1, ACSL5, ADA2, ADAMDEC1, ADAP2, AIF1, ALDOB, AMN, ANPEP, AOAH, AOC1, APOBR, AQP9, ARAP1, ARHGEF11, ARRB2, BCL3, BTNL3, BTNL8, C1QA, C1QB, C1QC,
C2, C3AR1, C5AR1, CAPG, CASP1, CASP5, CCL15-CCL14, CCR1, CCR5, CD163, CD302, CD4, CD68, CD86, CDHR2, CDHR5, CEBPB, CES2, CHMP4B, CHST15, CLCA1, CLEC4E, CLEC7A, CLRN3, CMKLR1,
CREB3L3, CREG1, CSF1R, CST3, CTSB, CTSD, CTSH, CTSS, CTSZ, CXCL16, CYBA, CYBB, CYP27A1, CYP4F12, CYTH4, DEFA5, DEFA6, DGAT1, DPEP1, EFHD2, EMILIN2, ENPEP, EPS8L3, FABP2, FCER1G,
FCGR1A, FCGR2B, FCGRT, FGL2, FLVCR2, FPR3, FTL, FUCA1, GAA, GBA3, GK, GPR84, GRN, GUCA2A, GUCY2C, HCK, HK3, HLA-A, HLA-DMB, HLA-DRB1, HNMT, HSD17B11, IFI30, IFNGR2, IGSF6,
IL13RA1, ITGAX, ITM2B, KCNE3, KCNQ1, KHK, LAMP1, LAPTM5, LGALS9, LGMN, LILRA6, LILRB2, LILRB3, LILRB4, LILRB5, LITAF, LRRC25, LYN, MAN2B1, MEP1A, MGAM, MGAT1, MMP9, MOGAT2, MPEG1,
MS4A4A, MS4A7, MTTP, MVP, MYO1A, MYO9B, NCF2, NINJ1, NLRC4, NPC2, NPL, NR1H3, NR1H4, OSCAR, PIK3R5, PILRA, PLA2G2A, PLB1, PLBD1, PLEKHO2, PRAP1, PRKCD, PSAP, PTAFR, RAB20,
RASSF4, RBP2, RNASE1, RPS6KA1, SAMHD1, SCPEP1, SECTM1, SELENOP, SI, SIGLEC1, SIGLEC9, SIRPA, SLAMF8, SLC11A1, SLC15A3, SLC23A1, SLC36A1, SLC39A5, SLC43A2, SLC5A1, SLC5A9, SLC6A19, SLC7A7, SLCO2B1, SPI1,
SQOR, STAB1, TBXAS1, TCIRG1, TDP2, THEMIS2, TLR1, TLR2, TLR8, TM4SF20, TMBIM1, TMEM127, TNFRSF14, TNFRSF1B, TNFSF13, TOM1, TPP1, TREM2, TYMP, TYROBP, UNC93B1, VASP, VILL, VSIG4, XPNPEP2
